# P5.pp

Organism: Caenorhabditis elegans
Source: Alliance of Genome Resources curated wild-type expression

post-embryonic cell of pedigree P5.pp

Genes expressed here (32):
- alx-1 (Apoptosis-linked gene 2-interacting protein X 1): (Nematoda Life Stage, in situ reporter) PMID:16236769
- cdf-1 (Cation diffusion facilitator family protein 1;Zinc transporter 1): (Nematoda Life Stage, in situ reporter) PMID:12015965
- ceh-20 (Homeobox protein ceh-20): (Nematoda Life Stage, in situ reporter) PMID:17084835
- cki-2 (Cyclin-dependent kinase inhibitor domain-containing protein): (Nematoda Life Stage, in situ reporter) PMID:19597327
- cwn-2 (Protein Wnt-2): (Nematoda Life Stage, in situ reporter) PMID:16930586
- dab-1 (PID domain-containing protein): (Nematoda Life Stage, in situ reporter) PMID:14630941
- daf-12 (Nuclear hormone receptor HR3;Nuclear hormone receptor family member daf-12): (Nematoda Life Stage, in situ reporter) PMID:10859169
- ddb-1 (DNA damage-binding protein 1): (Nematoda Life Stage, in situ reporter) PMID:17145765
- dep-1 (Receptor-type tyrosine-protein phosphatase dep-1): (Nematoda Life Stage, in situ reporter) PMID:15901674
- dre-1 (F-box domain-containing protein;F-box protein dre-1): (Nematoda Life Stage, in situ reporter) PMID:17336909
- ect-2 (Protein ECT2): (Nematoda Life Stage, in situ reporter) PMID:16170304
- egl-17 (uncharacterized protein): (Nematoda Life Stage, in situ reporter) PMID:9463355
- egl-18 (Putative transcription factor egl-18): (Nematoda Life Stage, in situ reporter) PMID:14975731; (Nematoda Life Stage, in situ reporter) PMID:12399309
- eor-1 (C2H2-type domain-containing protein;Zinc finger protein): (Nematoda Life Stage, in situ reporter) PMID:12130541
- eor-2 (EOR-2): (Nematoda Life Stage, in situ reporter) PMID:12130541
- eps-8 (SAM domain-containing protein;SH3 domain-containing protein): (Nematoda Life Stage, immunohistochemistry) PMID:16688213; (Nematoda Life Stage, in situ reporter) PMID:16688213
- let-765 (Protein strawberry notch homolog): (Nematoda Life Stage, in situ reporter) PMID:20230814
- lin-11 (Protein lin-11): (Nematoda Life Stage, in situ reporter) PMID:12736204
- lin-12 (lin-12/Notch intracellular domain): (Nematoda Life Stage, in situ reporter) PMID:9671583; (Nematoda Life Stage, in situ reporter) PMID:8647389
- lin-25 (Protein lin-25): (Nematoda Life Stage, immunohistochemistry) PMID:9806929
- lin-36 (Protein lin-36): (Nematoda Life Stage, in situ reporter) PMID:10393123
- lst-5 (C2H2-type domain-containing protein): (Nematoda Life Stage, in situ reporter) PMID:28041904
- mir-61 (ncRNA): (Nematoda Life Stage, in situ reporter) PMID:16239437; (Nematoda Life Stage, in situ reporter) PMID:19235721
- mir-84 (ncRNA): (Nematoda Life Stage, in situ reporter) PMID:15766527
- mom-2 (Protein mom-2): (Nematoda Life Stage, in situ reporter) PMID:16930586
- nlp-26 (Neuropeptide-Like Protein): (L2 larva Ce, in situ reporter) PMID:32439759; (L3 larva Ce, in situ reporter) PMID:32439759
- plx-1 (Sema domain-containing protein): (Nematoda Life Stage, in situ reporter) PMID:15936335; (Nematoda Life Stage, in situ reporter) PMID:11959816
- sel-2 (Putative neurobeachin homolog): (Nematoda Life Stage, in situ reporter) PMID:17215302
- smp-1 (Sema domain-containing protein;Semaphorin-1A): (Nematoda Life Stage, in situ reporter) PMID:15936335
- sur-2 (Mediator of RNA polymerase II transcription subunit 23): (Nematoda Life Stage, in situ reporter) PMID:7557379
- vang-1 (Vang-like protein): (Nematoda Life Stage, in situ reporter) PMID:18724937
- vav-1 (Protein vav;Protein vav-1): (Nematoda Life Stage, in situ reporter) PMID:16239437

Identifier: WBbt:0007255
Parent terms: is a post-embryonic cell
